CDK13
Homo sapiens, miEAA, miRTarBase mature

microRNAs (18):
- hsa-miR-30a-3p
- hsa-miR-372-5p
- hsa-miR-133b
- hsa-miR-579-3p
- hsa-miR-664b-3p
- hsa-miR-29b-2-5p
- hsa-miR-6794-3p
- hsa-miR-4659a-3p
- hsa-miR-4760-5p
- hsa-miR-6875-3p
- hsa-miR-5696
- hsa-miR-30e-3p
- hsa-miR-888-5p
- hsa-miR-376a-5p
- hsa-miR-4659b-3p
- hsa-miR-8061
- hsa-miR-30d-3p
- hsa-miR-664a-3p
